microRNA set: Gnaq
Species: Mus musculus
Database: miEAA, miRTarBase mature

microRNAs (10):
- mmu-miR-124-3p
- mmu-miR-181a-5p
- mmu-miR-26a-5p
- mmu-miR-297a-5p
- mmu-miR-15a-5p
- mmu-miR-297c-5p
- mmu-miR-136-5p
- mmu-miR-694
- mmu-miR-297b-5p
- mmu-miR-24-3p
